Set: PMC10148153-mmc1.xlsx-JIMT1 Trap Vs Wt UP BioRep 1-Unnamed 22
Species: Homo sapiens
Database: Enrichr library Rummagene signatures
Study: PMC10148153
Set type: gene sets mined from supplementary tables of open-access papers
Resource: https://rummagene.com/

Labelled up (174):
ACAP2, BCAR1, RPS10, RHBDD2, VEZT, NAA15, NUBP1, PPM1F, SCRIB, MTPAP, MYO1D, NEBL, BAZ2A, CTTN, PACS1, MPZL1, GPN1, CD44, NAP1L4, AFAP1L2, ZNF609, KDELR1, DENND3, NKAP, EVX2,
KIF1B, OSBPL2, CSTB, GLRX, NSUN2, CSNK2A2, RASAL2, KRT1, TRMT6, MAP4K3, PTGES, TNFAIP3, ZC3H18, ATP6V1F, S100A9, EPHA2, TNS3, EEF1A1P5, ANXA8, SRBD1, TUBGCP3, ACTN1, EEF1A1, GIT1, OSBPL10,
VPS51, TAF15, YKT6, ZHX3, WDR83OS, PGRMC2, SUPT5H, APOOL, ARIH2, KRT84, SRM, CLCC1, ACTN4, KRT79, MYPN, GPRC5A, YARS2, ACAD9, SLC25A3, USP24, RPS8, DKC1, ANXA8L1, UNC13D, SUN2,
EXOC2, ACOX1, TMEM209, ATXN10, HINT1, KRT10, UFC1, NEK7, RAB3D, SYNJ2, PDLIM2, GLS, CDK9, MYO1G, RPS27A, ATP5MK, SACK1G, PRKAA1, GNB2, ZCCHC17, EIF4G2, ALDOC, MPP1, POR, TOP1,
SRSF9, CAV1, EMD, CCDC25, ZNF384, INTS2, RIPK2, MT-CO2, CYCS, WDR18, ARHGAP12, HAL, KRT77, FAM168A, PDCL, RAB13, USP16, C2CD2, SLC7A5, RPL18A, DHRS7B, PXN, RTF1, ELOVL5, NCK2,
EGFR, HIGD1A, SACK1B, EFR3A, GNAO1, UAP1, MGST1, RPL35A, PEX3, YIPF5, GOT2, TBL3, HMGN1, SRC, ARG1, RDX, AKT2, GSN, ARL8B, PIGS, ALYREF, TXNRD1, LDAF1, NEDD9, RRM1,
PARP9, ACSL4, RAB11A, SBNO1, CAV2, RFC2, WDR37, SLC25A4, RPLP2, MYL6, ARHGEF6, COPE, EEF1A2, HDLBP, ATP9A, RBM27, ERBB2, CALML5, CBFA2T3, FOXK1, PTK2, MECP2, USP30, TMEM43
